Transcription factor: ZNF619 (zinc finger protein 619)
Species: Homo sapiens
Database: DoRothEA, low-confidence levels D and E
Confidence scale: A (highest, curated) to E (lowest, predicted from motifs or co-expression)

Confidence E, positive mode of regulation (278):
ZSCAN20, WDR5B, ERI2, CASP8AP2, YARS2, SMC3, HAUS4, NUP37, PARS2, NCAPD2, SKP2, SLC24A1, ZNF2, ZNF844, ZNF646, RWDD2B, PTCD2, DCLRE1A, GTF3C3, ZNF197, RNASEL, KLHL27, ZNF620, TIGD2, USP19,
MRPS27, SMG8, ZNF772, ADAR, ZNF572, FAN1, LYSMD1, HOMEZ, ZKSCAN4, SENP8, TADA1, SMAD1, ATF7IP, MRPS14, RBBP5, CKAP5, CRNKL1, BPNT1, COX15, ZNF391, RMI1, ZSCAN29, ZFP37, CDC23, ZNF14,
DCAF7, ZNF180, TMEM254, PMS2, MTNAP1, NBR1, ATXN7L1, PAFAH2, IFT70B, KLHL12, TOPBP1, DBR1, GOLGA1, ZNF221, THNSL1, RNF169, RAD50, RFC5, ELAC1, ERCC4, ZNF816, ZC3H10, MANEA, CTCF, TIGD6,
ZNF701, RNF20, ZFYVE26, KAT14, TGDS, MSH2, ZXDA, METTL18, KLHDC10, APC, THAP10, GOPC, BICRAL, WASHC5, VIPAS39, ZNF780A, HMG20A, PIGM, COIL, ZNF28, JKAMP, KDM4A, JRKL, SPATA25, ELMOD2,
GLE1, NMNAT1, FKBP15, KBTBD6, HEATR6, GIT2, ALG12, ZFP64, USF3, DHFR2, KBTBD7, TRIP11, QNG1, BBS10, ZNF480, TMLHE, THAP6, NVL, TARS2, WDR31, ARPIN, ZBED8L, HARBI1, UTP25, ZNF429,
ZNF776, ZNF70, WASHC2C, FPGT, THTPA, INTS4, KCTD18, ZNF658, POC5, PRR14L, TTC5, ZNHIT3, TFCP2, ETFBKMT, NEK4, PIGV, VPS33A, MRPS31, VPS50, WDR48, ZFP3, ZNF41, MLH3, ZFP62, TOGARAM1,
CYB5R5, NME6, SCYL3, ZSCAN12, PIGC, ZNF627, EXOC1, ZNF623, RNF214, ZBTB14, ZNF132, EDRF1, ALG10, TRIM32, ZNF225, TCEANC2, AGGF1, UTP14C, MED23, CCDC121, RPRD2, PIGO, CENPBD1P, CEP192, HPF1,
SLC7A6OS, TSSK6, ZNF835, XPC, PRIM1, ZNF717, ASTE1, DBT, PEX12, TBCCD1, KAT7, GIN1, SMARCAD1, CHTF8, RBM12B, EXD2, AKAP3, CNOT10, ANKRD17, FCF1, MKS1, MBLAC2, PDCL, PEX11A, TEFM,
ZBTB3, LIG4, IRAK1BP1, THUMPD3, GALK2, ZKSCAN3, GPATCH1, TMEM209, ZNF3, ZNF813, GMPR2, HELZ, TRMT1L, ATXN7L3B, TRUB1, SAMD9, MTERF1, PGBD4, FANCF, SPATA2L, GTF2E1, ZKSCAN5, ZNF16, PARP4, TRMT61B,
ERLIN2, ZNF561, HPS3, SUPT20H, TIRAP, MAP10, TRAPPC11, POLH, KLHL9, RPAP1, SEPSECS, NSUN3, TMEM184C, TTI1, SRBD1, ALKBH8, ITFG2, CPOX, SCRN3, ZNF737, SPG11, FRRS1, MCM9, ZNF616, WDR89,
PRUNE1, IFT70A, DIS3L, ALG10B, METTL13, AP3M1, TNPO3, ZNF501, REST, ZNF845, TMEM218, SLC35E2A, LMBRD2, PIK3R4, SMCR8, NFATC3, ZNF624, OARD1, ZNF691, OCIAD1, ASH2L, ZC3H13, THAP1, DCLRE1C, SLC4A1AP,
ZNF320, AASDH, PARG
